Disease: hypertrophic cardiomyopathy 13
Species: Danio rerio
Database: Alliance of Genome Resources disease annotations
Description: A familial hypertrophic cardiomyopathy that has material basis in heterozygous mutation in the TNNC1 gene on chromosome 3p21.
Identifier: DOID:0110319
Synonyms: cardiomyopathy familial hypertrophic 13; CMH13
Parent terms: is a familial hypertrophic cardiomyopathy
Evidence codes: IEA electronic annotation

Associated genes (2):
- tnnc1a (troponin C type 1a (slow)): implicated via orthology, IEA based on TNNC1 (Hsa), Tnnc1 (Mmu)
- tnnc1b (troponin C type 1b (slow)): implicated via orthology, IEA based on TNNC1 (Hsa), Tnnc1 (Mmu)
